Carteolol Action Pathway
Homo sapiens, PathWhiz, Enrichment Map gene sets

Identifier: PW000634

Genes (47):
ABCC9, SNTB2, KCNJ2, CACNA1C, SCN5A, DLG1, FXYD2, KCNJ11, ATP1A3, ATP1B3, SNTA1, CACNA1H, KCNA5, CACNA2D2, TPM1, TPM2, KCNE2, CACNB1, KCNJ8, SLC8A1, ATP1B2, ATP1A2, KCNIP2, PRKAR1A, KCNJ4,
ATP1A1, KCNH2, ATP1B4, ABCC8, ATP1A4, KCNE1, RYR2, KCNK1, CACNA1G, ADRB1, ATP1B1, KCNJ3, KCNQ1, ATP2A2, PRKACA, HCN4, SNTB1, KCND3, ALG10B, KCNJ5, CHRM2, PLN
